# adult subretinal glial cell

Organism: Drosophila melanogaster
Source: FlyBase phenotype annotations (phenotypic class, or the anatomical structure affected)

Glial cell belonging to either of the two layers of the perineurium in the adult optic lobe (Edwards and Meinertzhagen, 2010; Kremer et al., 2017). They are found between the retina and the cell body rind of the lamina and enwrap the entrance points of the photoreceptor axon bundles (Kremer et al., 2017).

Genes whose perturbation gives this phenotype (8):
- ey (eyeless): ey<1> PMID:11804568
- gish (gilgamesh): gish<1> (ectopic) PMID:11804568; gish<1> (ectopic, somatic clone) PMID:11804568
- so (sine oculis): so<1> PMID:11804568; so<1> PMID:8110466; so<5> PMID:11804568
- hh (hedgehog): hh<ts2> (somatic clone, third instar larval stage) PMID:22384378; hh<ts2> (ectopic) PMID:11804568
- Ubqn (Ubiquilin): Ubqn<1> (adult stage, progressive, somatic clone) PMID:30804504
- Fak (Focal adhesion kinase): Fak<CG1> PMID:17360775
- bnl (branchless): bnl<00857> (second instar larval stage, somatic clone) PMID:22384378; bnl<00857> (somatic clone, third instar larval stage) PMID:22384378
- eya (eyes absent): eya<2> PMID:8110466

Identifier: FBbt:00004210
Synonyms: sub-retinal glial cell
Parent terms: is a adult brain surface glial cell; is a adult optic lobe glial cell
